PRMT3 (protein arginine methyltransferase 3)
Homo sapiens, ChEA3 tissue library, retina

Content: genes co-expressed with the factor in samples of this tissue

Co-expressed genes (300):
KRT8P33, DCUN1D5, KRT18P1, PGAM1P5, PTCD1, RPSAP6, RPL23AP52, LSMEM2, SERPINH1P1, AC010240.2, NPM1P27, RPL13AP6, RP11-383G10.3, HMMR, RP11-771F20.1, TFB2M, RP11-365O16.5, EBNA1BP2, KRT18P18, TUBA4B, EEF1A1P3, RP11-447H19.1, RPL21P8, RPL29P12, RPL17P25,
PA2G4P2, KRT8P24, YARS2, RP3-337H4.6, HNRNPA1P62, RPL12P15, POLR1F, RP11-74C1.2, HSPA8P16, CKS2, RP11-691N7.6, KRT8P41, CCDC74BP1, RP4-604A21.1, EIF2S2P2, TUBAP2, RP4-706A16.3, GAPDHP61, RPS2P35, RPL7P26, LDHAP2, BZW1P1, RPS11P5, NUDCD1, KRT8P3,
UBE2SP1, EEF1A1P4, PGAM1P6, RPL7AP34, RP11-570G20.1, RP11-572F4.1, EEF1A1P25, RPL7P19, ANXA2P1, HNRNPA1P35, GAPDHP60, PTGDR2, AP000281.1, RPL15P18, RPSAP11, RP11-134G8.6, RPSAP29, RP11-296A18.5, NKX2-1, RP11-69M1.3, RPSAP45, RP11-16L9.1, RP11-7G12.1, CTC-484M2.1, RP11-79P5.10,
NPM1P12, KRT8P20, NUP37, RP11-824M15.3, PSAT1P1, HSPA8P1, KRT8P17, KRT8P43, RP11-306I1.1, RPL17P26, AC017083.2, RPSAP8, KRT8P35, CTA-351J1.1, HNRNPA1P63, RPS15AP11, CKS1BP6, RP11-564A8.4, KRT8P13, RP11-475C16.1, RPL7P46, RP11-392P7.1, RPL13P12, SLC25A3P2, AC090498.1,
RP11-7D5.2, RPSAP55, RPL4P1, IPO8P1, RPL17P33, KRT18P39, HMGB1P24, RP11-129B9.1, KRT8P50, TUBBP2, EIF4BP2, KRT18P11, RPL7AP8, HSPD1P8, RPL37AP1, RP11-372E1.1, RPL7AP38, RP11-140L24.4, CDK7, RPL7AP11, RPSAP76, RP11-510I6.2, AC010522.1, RP3-393E18.1, RP11-524O24.2,
NOP16, RPL36A-HNRNPH2, KRT8P1, FHP1, PTTG1, KRT8P45, KRT8P11, RPS10P2, RP11-193E15.4, RPL10AP1, RPL3P7, RPSAP17, RPL12P38, KRT18P13, RP11-203F10.6, CCT6A, AC006445.7, CTC-451P13.1, RPSAP49, EIF4A1P9, HNRNPCP2, RP11-516A11.1, RPL12P19, FTH1P21, HSPA8P8,
RPL3P5, RP11-12N13.1, RP11-630I5.1, RPSAP12, HSP90AA4P, HSPA8P5, RP11-364L4.1, RP11-1029M24.1, RPSAP75, HNRNPA1P60, EIF4BP6, KRT18P23, TUBBP6, RPS19P1, RPS3AP43, RPS5P3, RPSAP1, EEF1A1P28, AC073610.5, RP11-941H19.2, RPL36AP48, RPL7P6, RP11-165H4.2, RP11-152C15.1, SHMT2,
KRT8P49, HSPA8P9, KRT8P2, RPL7P12, KRT8P7, KRT18P21, RPL21P2, KRT18P14, KRT18P52, RPL13AP3, HSPD1P7, HNRNPA1P11, RP11-356M20.2, AC005480.1, ATP5MC2P4, RPL10P5, RP11-700P18.1, HNRNPA1P52, SUMO2P7, KRT8P32, RP11-83J16.1, RPSAP61, RP11-133K1.1, KRT8P38, CARD11,
HSP90B3P, RPSAP47, RPSAP46, ARPC3P2, KRT8P48, RP11-296P7.4, HMGN2P4, RP11-983G14.3, RPS10P14, RPL5P22, RP11-477G18.1, KRT8P14, LDHAP7, RP1-228H13.2, RP11-462L8.2, RPL5P24, AC009120.8, RPL19P21, PPIAP6, NME2P1, RPL21P7, RP11-832N8.1, RHEBP2, RP11-451M19.2, RP11-435F17.1,
RP11-262D11.2, RPL9P32, RPSAP39, YRDC, RP11-307P22.1, GAPDHP73, RPSAP74, AC009413.2, RP11-212P7.1, PPIAP11, TPI1P3, RPS4XP8, RP11-405L18.4, RPS8P10, EEF1GP5, CENPH, RPSAP19, KRT8P39, RP11-459A10.1, RPS2P2, RP11-389O22.5, RP11-219G10.1, RP11-159H3.1, MND1, SRP72P1,
RP11-330L19.2, NPM1P18, SETP21, NPM1P35, PAICSP4, KRT8P36, MRPL11, RP11-405A12.1, RPL23AP78, RPL7P37, RP11-760D2.10, RPSAP53, AC017079.4, RP11-6K23.1, RPL12P26, EEF1A1P30, EIF5AL1, AC073264.10, RP11-192C21.1, RPL17P44, KRT18P44, RP11-571F15.3, AC006386.1, AC012005.1, CTD-2158P22.1,
RP11-111F16.2, NPM1P34, KRT8P5, RPL23AP37, RPL37P2, MYL12AP1, EEF1A1P8, RP11-730G20.2, BIRC5, MYL6P2, RPS10P5, PSAT1P3, STIP1P3, RP1-40G4P.1, RPL5P17, LDHAP4, KRT18P38, EEF1A1P29, RPL10AP6, RPL21P33, KRT8P42, RP11-214N16.2, RPL13P2, PSME2P2, RP11-553P9.1
